# DERSIMELAGON

Organism: Homo sapiens
Source: Probes & Drugs

Targets (4):
- MC1R (melanocortin 1 receptor): agonist; biochemical pActivity 8.64; cellular pActivity 8.09; drug target
- MC3R (melanocortin 3 receptor): biochemical pActivity 5.85
- MC4R (melanocortin 4 receptor): biochemical pActivity 7.29
- MC5R (melanocortin 5 receptor): biochemical pActivity 6.31
